Organism: Saccharomyces cerevisiae S288C
Source: Gene Ontology annotations
Aspect: cellular component
Evidence codes: IDA direct assay

Genes annotated directly (1):
- KIP2 (Kip2p): located in, IDA PMID:15177030; IDA PMID:18411245

GO term: cortical microtubule plus-end
The plus-end of a cortical microtubule.
Identifier: GO:1903754
Synonyms: cortical microtubule plus end
Parent terms: is a cytoplasmic microtubule plus-end; part of cortical microtubule
